Mycobacterium Fusion protein Rv2608-Rv3619-Rv3620-Rv1813 (MycB antigens)
Therapeutic Target Database, clinical trial target

Gene: MycB antigens
Synonyms: Mycobacterium Fusion protein PPE42-esxV-esxW-MTY16F9.01
Function: Invovled in immune response.

Drugs by highest clinical status
Phase 2: ID-93/GLA-SE (modulator)
